Organism: Caenorhabditis elegans
Source: WormEnrichr library GO Cellular Component GeneRIF
Set type: genes linked to the term through PubMed papers that mention both

Genes (9):
- sas-5 (Spindle assembly abnormal protein 5)
- zyg-1 (putative serine/threonine-protein kinase zyg-1)
- rsa-1 (Serine/threonine-protein phosphatase 2A regulatory subunit rsa-1)
- let-92 (Serine/threonine-protein phosphatase 2A catalytic subunit)
- par-3 (PDZ domain-containing protein;Partitioning defective protein 3)
- rsa-2 (Regulator of spindle assembly protein 2)
- par-6 (Partitioning defective protein 6)
- fzr-1 (Fizzy-related protein homolog)
- paa-1 (putative serine/threonine-protein phosphatase PP2A regulatory subunit)

Set: microtubule organizing center part (GO:0044450)
